Organism: Homo sapiens
Source: DisGeNET, all sources
Class: Disease or Syndrome

Score below 0.1, mostly text-mined (16):
- ACTA2 (actin alpha 2, smooth muscle)
- AKR1B1 (aldo-keto reductase family 1 member B)
- AMBP (alpha-1-microglobulin/bikunin precursor)
- B2M (beta-2-microglobulin)
- FDXR (ferredoxin reductase)
- GCG (glucagon)
- CBLIF (cobalamin binding intrinsic factor)
- GLP1R (glucagon like peptide 1 receptor)
- LMNB1 (lamin B1)
- MIF (macrophage migration inhibitory factor)
- MT3 (metallothionein 3)
- OPRK1 (opioid receptor kappa 1)
- OPRM1 (opioid receptor mu 1)
- EHMT1 (euchromatic histone lysine methyltransferase 1)
- GPBAR1 (G protein-coupled bile acid receptor 1)
- ZGLP1 (zinc finger GATA like protein 1)

Disease: Bowel dysfunction
UMLS: C2004461
